Organism: Xenopus laevis
Source: Xenbase phenotype annotations

Genes whose perturbation gives this phenotype (6):
- sdc4.S (syndecan 4 S homeolog): morpholino injection PMID:27235146
- sdc4.L (syndecan 4 L homeolog): morpholino injection PMID:27235146
- rbm38.S (RNA binding motif protein 38 S homeolog): mRNA injection PMID:22261149
- rbm38.L (RNA binding motif protein 38 L homeolog): mRNA injection PMID:22261149
- chd1.L (chromodomain helicase DNA binding protein 1 L homeolog): morpholino injection PMID:32918369; CRISPR PMID:32918369
- chd1.S (chromodomain helicase DNA binding protein 1 S homeolog): morpholino injection PMID:32918369; CRISPR PMID:32918369

Phenotype: abnormal alimentary system morphology
Any unspecified morphological anomaly of the alimentary system, such as, for example, abnormal shape or colour.
Identifier: XPO:0101784
Synonyms: abnormal morphology of alimentary system
